Organism: Macaca mulatta
Source: Gene Ontology annotations
Aspect: biological process
Evidence codes: IBA biological aspect of ancestor; IEA electronic annotation

Genes annotated directly (1):
- XPOT (exportin for tRNA): involved in, IEA; IBA

GO term: tRNA re-export from nucleus
The directed movement from the nucleus to the cytoplasm of a tRNA that was previously exported to the cytoplasm and then imported back into the nucleus. The processes of primary tRNA export and secondary export (re-export) can be distinguished because in organisms in which tRNA splicing occurs in the cytoplasm, the export of a mature tRNA must occur by re-export.
Identifier: GO:0071528
Synonyms: tRNA reexport from nucleus
Parent terms: is a tRNA export from nucleus
